SNF8
Homo sapiens, Harmonizome dataset Pathway Commons Protein-Protein Interactions

SNF8, ESCRT-II complex subunit. SNF8, VPS25 (MIM 610907), and VPS36 (MIM 610903) form ESCRT-II (endosomal sorting complex required for transport II), a complex involved in endocytosis of ubiquitinated membrane proteins. SNF8, VPS25, and VPS36 are also associated in a multiprotein complex with RNA polymerase II elongation factor (ELL; MIM 600284) (Slagsvold et al., 2005 [PubMed 15755741]; Kamura et al., 2001 [PubMed 11278625]).[supplied by OMIM, Mar 2008] (NCBI Entrez Gene Database, 11267)

Link: http://www.ncbi.nlm.nih.gov/gene/11267
Set type: interacting protein
Association: protein-protein associations from low-throughput or high-throughput protein-protein interaction data
Measurement: association by data aggregation

Genes (708):
ABI1, ABR, ACAP2, ACBD3, ACOT11, ACSF2, ACTN4, ADAM10, ADORA1, ADRM1, AGK, AHNAK, AIDA, AKT1S1, ANAPC7, ANKFY1, ANKRD11, ANXA1, ANXA11, ANXA2, ANXA3, ANXA4, ANXA5, ANXA6, ANXA7,
ANXA9, AP1G1, AP1M2, AP1S1, AP2A1, AP2A2, AP2B1, AP2M1, AP3B1, AP3D1, AP3M1, AP3S1, APPL2, ARAF, ARAP1, ARAP3, ARCN1, ARF1, ARF4, ARF6, ARFGEF1, ARFGEF2, ARFRP1, ARHGAP1, ARHGAP17,
ARHGAP18, ARHGAP35, ARHGAP8, ARHGEF1, ARHGEF10L, ARHGEF2, ARHGEF26, ARL1, ARL15, ARL2, ARL5A, ARL6IP1, ARL8A, ARL8B, ASAH1, ASPSCR1, ATG3, ATG5, ATG7, ATM, ATP6V0C, ATP6V0D1, ATP6V1A, ATP6V1B2, ATP6V1C1,
ATP6V1C2, ATP6V1D, ATP6V1E1, ATP6V1G1, ATP6V1H, ATR, BAIAP2, BAZ1A, BAZ1B, BCAP29, BCAP31, BCAT1, BCCIP, BET1, BIN1, BLOC1S1, BLOC1S2, BLOC1S4, BLOC1S5, BLOC1S6, BNIP1, CAB39, CACYBP, CADPS2, CALM1,
CALR, CANX, CASK, CCDC50, CCND1, CDC23, CDC42, CDC42BPB, CDC42BPG, CDC42SE2, CDC5L, CDIPT, CDK1, CDK11A, CDK4, CDK5, CENPV, CFL1, CHD3, CHD4, CHEK1, CHMP1A, CHMP1B, CHMP2A, CHMP5,
CHMP6, CHP1, CIB1, CISD2, CKAP5, CLASP2, CLCN7, CLN5, CLPB, CLTA, CLTC, CNN2, CNPY3, COG3, COG4, COG5, COMMD3, COPB1, COPB2, COPE, COPG1, COPZ1, CPLX1, CPNE1, CPNE3,
CSNK1A1, CSNK1D, CSNK2A2, CTNNB1, CTNND1, CTSA, CUX1, DCTN2, DCTN3, DGKK, DGKQ, DIAPH1, DIDO1, DNM1L, DNM2, DNMBP, DOCK1, DOCK5, DOCK6, DOP1B, DST, DTNBP1, DUS3L, DUSP3, DVL2,
DYNC1H1, DYNC1I2, DYNC1LI1, DYNC1LI2, DYNLL1, DYNLRB1, ECSIT, EFTUD2, EGFR, EHD1, EHD4, EIF2B1, EIF2B2, EIF2B3, EIF2B4, EIF2B5, EIF2D, ELL, ELMO3, EPB41L2, EPB41L5, EPHA2, EPHB2, EPS8, EPS8L2,
EPS8L3, ERBB3, ERBIN, ERGIC1, ERGIC2, ERGIC3, ERLIN1, ERLIN2, EXOC1, EXOC2, EXOC3, EXOC4, EXOC5, EXOC6, EXOC7, EXOC8, EXPH5, FERMT1, FGD3, FGD4, FIG4, FLII, FLNB, FLOT1, FNBP1L,
FRMPD3, GAA, GADD45GIP1, GALC, GAPVD1, GBA1, GBF1, GDI2, GIGYF2, GLYR1, GM2A, GNA11, GNAI1, GNAI2, GNAI3, GNAQ, GNAS, GNB1, GOLGA7, GOLIM4, GOLPH3, GOLPH3L, GOLT1B, GOPC, GOSR1,
GOSR2, GPRC5A, GRB2, GRIPAP1, GRTP1, GSK3B, GTF2E1, GTF2F1, GTPBP1, HARS1, HAUS1, HAUS3, HAX1, HCFC1, HGS, HIP1, HIP1R, HLA-B, HLA-C, HOOK1, HOOK2, HSPA1B, HTT, ILK, ILKAP,
IPCEF1, IQGAP1, IQGAP2, IQGAP3, IRF9, IST1, ITPK1, JAK1, KDM1A, KHDRBS1, KIF11, KIF1A, KIF20B, KIF2A, KIF4A, KIF5B, KIFC1, KLC1, KLC2, KLC4, KNTC1, LAMP1, LAMP2, LAMTOR3, LANCL1,
LEMD3, LGMN, LGR5, LIN7C, LMO7, LRBA, LRCH4, LRP10, LSG1, LYN, MAD2L1, MAP1S, MAP2K2, MAP2K3, MAP2K4, MAPK1, MAPK13, MAPK14, MAPK3, MAPK7, MAPK8, MAPK8IP3, MAPKAPK2, MAPKAPK3, MAPRE1,
MARK2, MCM2, METTL14, MOB1B, MON2, MOSPD2, MTOR, MVB12A, MVP, MYH9, MYO6, MYO7B, MYOF, NAAA, NAGLU, NAPA, NAPG, NCAPG, NCSTN, NEDD1, NEK6, NEK9, NEU1, NF1, NF2,
NIBAN2, NIF3L1, NKIRAS2, NRAS, NRBP1, NSF, NSMCE3, NUDC, NUDCD3, NUP50, OSBP, OSBPL10, OSBPL11, OSBPL3, OSBPL8, OXSR1, PACSIN2, PCTP, PCYOX1, PDCD4, PDCD6, PDCD6IP, PDS5A, PDS5B, PDZD8,
PGAM5, PHB1, PHB2, PHLDA2, PHLDA3, PICK1, PIK3C2B, PIK3R1, PIK3R4, PIN1, PITPNA, PITPNB, PITPNM1, PKN2, PLA2G4A, PLA2G4B, PLEC, PLEK2, PLEKHA1, PLEKHA2, PLEKHA5, PLEKHA7, PLEKHF2, PLEKHG3, PLEKHH1,
PLIN3, PLS1, PMF1, POLR2A, PPM1A, PPM1B, PPP1CA, PPP1CB, PPP1R7, PPP1R9B, PPP2CA, PPP2R1B, PPP2R2A, PPP4R3A, PPP5C, PPT1, PRAF2, PRKAA1, PRKAB1, PRKAG1, PRKAR2A, PRKCD, PRKDC, PRMT6, PSAP,
PSEN1, PTK2, PTK2B, PTP4A1, PTPN1, PTPN6, PTPN9, RAB10, RAB11B, RAB13, RAB14, RAB17, RAB18, RAB19, RAB1A, RAB1B, RAB20, RAB21, RAB23, RAB25, RAB2A, RAB33B, RAB35, RAB3GAP1, RAB3GAP2,
RAB43, RAB5A, RAB5B, RAB5C, RAB6A, RAB7A, RAB8A, RAB9A, RABAC1, RABEP1, RABL2A, RABL3, RABL6, RAC1, RACGAP1, RACK1, RALA, RALB, RAN, RANBP1, RANBP17, RANGAP1, RAP1A, RAP1GDS1, RAP2B,
RAPGEF4, RASL11A, RB1, RBP1, RBX1, REPS1, RHEB, RHOA, RHOF, RHOG, RHOT1, RHOT2, RIC8A, RIF1, RILP, RIMS1, RIN1, RINT1, RMND1, ROCK1, RPS6KA1, RPS6KA3, RPS6KA4, RPS6KA5, RPUSD2,
RRAS, RRAS2, RSF1, RSU1, RTN3, RUFY1, SACM1L, SAR1A, SCAMP1, SCAMP2, SCAMP3, SCAMP4, SCARB2, SCFD1, SCFD2, SCP2, SCYL1, SDF4, SEC22B, SEC23A, SEC31A, SEC61A1, SEC61B, SEC61G, SEL1L,
SELENBP1, SEPTIN10, SEPTIN11, SEPTIN14, SEPTIN2, SEPTIN7, SEPTIN8, SEPTIN9, SFT2D2, SFT2D3, SGK3, SH2D3A, SH3BP1, SH3GL2, SH3GLB1, SH3GLB2, SHB, SHD, SIGMAR1, SKP1, SLC25A33, SLC30A9, SMAD2, SMAD4, SMC1A,
SMC2, SMC3, SMC4, SNAP23, SNAP29, SNAPIN, SNPH, SNTB2, SNX1, SNX12, SNX13, SNX14, SNX15, SNX17, SNX2, SNX27, SNX3, SNX4, SNX5, SNX6, SNX7, SNX8, SNX9, SPC25, SPECC1L,
SPTBN1, STAG1, STAM, STAMBPL1, STARD10, STARD5, STARD7, STAT1, STAT3, STAT5A, STAT5B, STAT6, STEAP3, STK38, STK39, STOML2, STX12, STX16, STX17, STX18, STX3, STX4, STX5, STX7, STXBP2,
STXBP3, SUV39H2, SWAP70, SYK, SYNE2, SYNJ2BP, TAGLN2, TAOK1, TAOK3, TAP1, TAP2, TBC1D1, TBC1D10B, TBC1D15, TBC1D17, TBC1D4, TBC1D9B, TEC, TELO2, TFRC, TGFBRAP1, TJP1, TJP2, TLN1, TLN2,
TM9SF1, TMED1, TMED10, TNFAIP8, TNK1, TOM1, TP53BP2, TPX2, TRAPPC3, TRAPPC4, TRAPPC5, TRIM24, TRIM28, TRRAP, TSC1, TSG101, TTC1, TTC19, TTI1, TUBGCP2, TXLNA, TXLNG, UBC, UCHL3, UHRF1,
ULK3, UNC93B1, URGCP, USE1, USH1C, USO1, USP8, USP9X, VAC14, VAMP3, VAMP7, VAMP8, VAPA, VAPB, VASP, VAV2, VIPAS39, VPS11, VPS16, VPS18, VPS25, VPS26A, VPS28, VPS29, VPS33A,
VPS33B, VPS35, VPS36, VPS37B, VPS39, VPS45, VPS4A, VPS4B, VPS51, VPS52, VRK1, VTA1, VTI1A, WASF2, WASH2P, WASHC2A, WASHC4, WASHC5, WASL, WDFY1, WDFY3, WDR12, WLS, XPO4, XPO7,
XPOT, YIF1A, YKT6, ZFPL1, ZFYVE1, ZW10, ZWILCH, ZWINT
